Organism: Caenorhabditis elegans
Source: Gene Ontology annotations
Aspect: molecular function
Evidence codes: IDA direct assay

Genes annotated directly (1):
- npr-3 (Neuropeptide receptor 3): enables, IDA PMID:12937167

Further genes annotated to more specific terms (4):
- gar-1 (G-protein coupled receptors family 1 profile domain-containing protein;putative muscarinic acetylcholine receptor gar-1)
- gar-2 (G-protein coupled receptors family 1 profile domain-containing protein;Muscarinic acetylcholine receptor gar-2)
- gar-3 (Muscarinic acetylcholine receptor gar-3)
- goa-1 (Guanine nucleotide-binding protein G(o) subunit alpha)

GO term: G protein-coupled neurotransmitter receptor activity
Combining with a neurotransmitter and transmitting the signal across the membrane by activating an associated G-protein; promotes the exchange of GDP for GTP on the alpha subunit of a heterotrimeric G-protein complex.
Identifier: GO:0099528
Synonyms: G-protein coupled neurotransmitter receptor activity
Parent terms: is a G protein-coupled receptor activity; is a neurotransmitter receptor activity
Child terms with annotated genes: G protein-coupled acetylcholine receptor activity (4)
